# schizophrenia

Organism: Homo sapiens
Source: Enrichr library OMIM Expanded
Set type: genes associated with a disease
Resource: http://www.omim.org/downloads

Genes (107):
- PRKACA (protein kinase cAMP-activated catalytic subunit alpha)
- CTBP1 (C-terminal binding protein 1)
- APOL2 (apolipoprotein L2)
- GNAS (GNAS complex locus)
- RELA (RELA proto-oncogene, NF-kB subunit)
- CHI3L1 (chitinase 3 like 1)
- SCZD12 (schizophrenia 12)
- ADCY5 (adenylate cyclase 5)
- DRD2 (dopamine receptor D2)
- CREB1 (cAMP responsive element binding protein 1)
- HNF1B (HNF1 homeobox B)
- PPP2CA (protein phosphatase 2 catalytic subunit alpha)
- GNAQ (G protein subunit alpha q)
- APC (APC regulator of Wnt signaling pathway)
- IGF1R (insulin like growth factor 1 receptor)
- SCZD8 (schizophrenia disorder 8)
- CAV1 (caveolin 1)
- PTK2 (protein tyrosine kinase 2)
- DTNBP1 (dystrobrevin binding protein 1)
- AHR (aryl hydrocarbon receptor)
- SCZD6 (schizophrenia disorder 6)
- PRODH (proline dehydrogenase 1)
- HNF1A (HNF1 homeobox A)
- ADCY2 (adenylate cyclase 2)
- DISC2 (disrupted in schizophrenia 2)
- ADRB2 (adrenoceptor beta 2)
- TFAP2A (transcription factor AP-2 alpha)
- POU2F1 (POU class 2 homeobox 1)
- PIK3R1 (phosphoinositide-3-kinase regulatory subunit 1)
- SCZD5
- ARHGEF4 (Rho guanine nucleotide exchange factor 4)
- DRD1 (dopamine receptor D1)
- APOL1 (apolipoprotein L1)
- CTNNB1 (catenin beta 1)
- CSNK2A1 (casein kinase 2 alpha 1)
- SCZD2 (schizophrenia disorder 2)
- THRA (thyroid hormone receptor alpha)
- NFKB1 (nuclear factor kappa B subunit 1)
- HNF4A (hepatocyte nuclear factor 4 alpha)
- KPNA2 (karyopherin subunit alpha 2)
- SYN2 (synapsin II)
- NR2F1 (nuclear receptor subfamily 2 group F member 1)
- SCZD1 (schizophrenia disorder 1)
- GIPC1 (GIPC PDZ domain containing family member 1)
- CGA (glycoprotein hormones, alpha polypeptide)
- APOL4 (apolipoprotein L4)
- SCZD11 (Schizophrenia susceptibility locus, chromosome 10q-related)
- GNAI2 (G protein subunit alpha i2)
- DAOA (D-amino acid oxidase activator)
- ARNT (aryl hydrocarbon receptor nuclear translocator)
- STAT3 (signal transducer and activator of transcription 3)
- PTPRK (protein tyrosine phosphatase receptor type K)
- CHRNA7 (cholinergic receptor nicotinic alpha 7 subunit)
- AKAP13 (A-kinase anchoring protein 13)
- OPRD1 (opioid receptor delta 1)
- CSNK2A2 (casein kinase 2 alpha 2)
- HSP90AA1 (heat shock protein 90 alpha family class A member 1)
- DRD3 (dopamine receptor D3)
- ADCY1 (adenylate cyclase 1)
- CREBBP (CREB binding lysine acetyltransferase)
- NHERF1 (NHERF family PDZ scaffold protein 1)
- CDK1 (cyclin dependent kinase 1)
- CDX2 (caudal type homeobox 2)
- DAO (D-amino acid oxidase)
- PTPN13 (protein tyrosine phosphatase non-receptor type 13)
- LHCGR (luteinizing hormone/choriogonadotropin receptor)
- HTR2A (5-hydroxytryptamine receptor 2A)
- PLAG1 (PLAG1 zinc finger)
- EP300 (EP300 lysine acetyltransferase)
- SCZD13 (schizophrenia 13)
- RTN4R (reticulon 4 receptor)
- PTPRU (protein tyrosine phosphatase receptor type U)
- JAK2 (Janus kinase 2)
- PPARA (peroxisome proliferator activated receptor alpha)
- TSHR (thyroid stimulating hormone receptor)
- NRG1 (neuregulin 1)
- CRHR1 (corticotropin releasing hormone receptor 1)
- HDAC2 (histone deacetylase 2)
- LHB (luteinizing hormone subunit beta)
- CAV3 (caveolin 3)
- SCZD3 (schizophrenia disorder 3)
- TSHB (thyroid stimulating hormone subunit beta)
- HMGA2 (high mobility group AT-hook 2)
- FOS (Fos proto-oncogene, AP-1 transcription factor subunit)
- SMAD1 (SMAD family member 1)
- FUS (FUS DNA/RNA binding protein)
- AXIN2 (axin 2)
- RGS18 (regulator of G protein signaling 18)
- SCZD10 (schizophrenia disorder 10 (periodic catatonia))
- SCZD7 (schizophrenia disorder 7)
- EGFR (epidermal growth factor receptor)
- MTHFR (methylenetetrahydrofolate reductase)
- CEBPA (CCAAT enhancer binding protein alpha)
- CXCR2 (C-X-C motif chemokine receptor 2)
- CCND1 (cyclin D1)
- MEN1 (menin 1)
- NCOR2 (nuclear receptor corepressor 2)
- DISC1 (DISC1 scaffold protein)
- IQGAP1 (IQ motif containing GTPase activating protein 1)
- ADORA2A (adenosine A2a receptor)
- JAK1 (Janus kinase 1)
- PTGIR (prostaglandin I2 receptor)
- BUB1 (BUB1 mitotic checkpoint serine/threonine kinase)
- VIPR1 (vasoactive intestinal peptide receptor 1)
- COMT (catechol-O-methyltransferase)
- AIP (AHR interacting HSP90 co-chaperone)
- GTF2B (general transcription factor IIB)
